Gene set: SYNAPTONEMAL COMPLEX
Species: Homo sapiens
Database: Enrichr library COMPARTMENTS Curated 2025
Set type: proteins located in a subcellular compartment
Resource: https://compartments.jensenlab.org/Search

Genes (25):
- SYCP3 (synaptonemal complex protein 3)
- BRCA1 (BRCA1 DNA repair associated)
- SYCE1L (synaptonemal complex central element protein 1 like)
- BRCA2 (BRCA2 DNA repair associated)
- RAD51 (RAD51 recombinase)
- MEI4 (meiotic double-stranded break formation protein 4)
- RNF212 (ring finger protein 212)
- SYCP1 (synaptonemal complex protein 1)
- KASH5 (KASH domain containing 5)
- FKBP6 (FKBP prolyl isomerase family member 6 (inactive))
- TEX11 (testis expressed 11)
- RNF212B (ring finger protein 212B)
- FAM9A (family with sequence similarity 9 member A)
- P3H4 (prolyl 3-hydroxylase family member 4 (inactive))
- FAM9B (family with sequence similarity 9 member B)
- FAM9C (family with sequence similarity 9 member C)
- SYCP2L (synaptonemal complex protein 2 like)
- SYCE1 (synaptonemal complex central element protein 1)
- SYCP2 (synaptonemal complex protein 2)
- SYCE3 (synaptonemal complex central element protein 3)
- STAG3 (STAG3 cohesin complex component)
- UBE2I (ubiquitin conjugating enzyme E2 I)
- BLM (BLM RecQ like helicase)
- TEX12 (testis expressed 12)
- SYCE2 (synaptonemal complex central element protein 2)
